microRNA set: GO0007341 penetration of zona pellucida
Species: Homo sapiens
Database: miEAA, miRWalk GO mature

microRNAs (11):
hsa-miR-1-3p, hsa-miR-122-5p, hsa-miR-124-3p, hsa-miR-128-3p, hsa-miR-155-5p, hsa-miR-15b-5p, hsa-miR-16-5p, hsa-miR-18a-5p, hsa-miR-26b-5p, hsa-miR-335-5p, hsa-miR-484
